GO term: adenylate cyclase-inhibiting G protein-coupled acetylcholine receptor signaling pathway
Species: Drosophila melanogaster
Database: Gene Ontology annotations
Description: An adenylate cyclase-inhibiting G protein-coupled receptor signaling pathway initiated by acetylcholine binding to its receptor, and ending with the regulation of a downstream cellular process.
Identifier: GO:0007197
Synonyms: muscarinic acetylcholine receptor, adenylate cyclase inhibiting pathway; muscarinic acetylcholine receptor, adenylyl cyclase inhibiting pathway
Parent terms: is a adenylate cyclase-inhibiting G protein-coupled receptor signaling pathway; is a G protein-coupled acetylcholine receptor signaling pathway
Aspect: biological process
Evidence codes: IBA biological aspect of ancestor

Genes annotated directly (2):
- mAChR-B (muscarinic Acetylcholine Receptor, B-type): involved in, IBA
- mAChR-A (muscarinic Acetylcholine Receptor, A-type): involved in, IBA
